Organism: Mus musculus (genes given as human orthologs)
Source: Harmonizome dataset MPO Gene-Phenotype Associations
Set type: phenotype
Association: gene-phenotype associations from phenotyping studies of knockout mice
Measurement: association by various assays depending on phenotype

Genes (21):
CDK2AP1, SMAD4, GDF3, EGFR, DSG2, APC, HIF1A, NELFB, RANGAP1, DAD1, RAI1, TFAP2C, LIG3, NFE2L1, AMOT, GAPDH, NR5A2, SLC40A1, WDR1, NF2, FGFR1

Gene set: partial embryonic lethality between implantation and somite formation
the appearance of lower than Mendelian ratios of organisms of a given genotype due to death of some, but not all of the organisms between the point of implantation and somite formation (Mus: E4.5 to less than E8) (Mammalian Phenotype Ontology, MP_0011106)
Link: http://www.informatics.jax.org/searches/Phat.cgi?id=MP:0011106
